Transcription factor: ZNF486 (zinc finger protein 486)
Species: Homo sapiens
Database: ChEA3 tissue library, heart
Content: genes co-expressed with the factor in samples of this tissue

Co-expressed genes (300):
CEP135, DCAF16, ZNF724, CEP76, ZNF100, NEIL3, POLQ, TMEM68, ZNF544, INIP, MTBP, PRKD3, ZNF765, ZNF253, SANBR, TYW5, RP11-484L7.2, GOLGA2P5, FAM161A, CEP41, ZNF585A, ARHGEF39, ASB7, PRDM7, AP1G1,
C12orf76, GTF2H2, ZNF114, KIF18B, NEK2, B3GALT1, MCF2L2, THADA, SGO2, SMCR8, ZNF440, ELAPOR1, ST7L, INPP5F, ARHGAP8, CCDC125, DAB1, ZNF677, NT5DC3, FHDC1, ANKRD36B, SEC14L6, POC1B, RFC4, BRCA2,
ADH4, PLEKHD1, DCDC1, SLC36A4, TRIQK, ATP10B, AC141586.5, SLC35E3, CLCN2, TNFRSF9, SGK3, BRPF1, NIBAN3, KCNAB3, RP11-386I23.1, ZNF419, LRTOMT, FBXO24, GALR1, RPS6KA5, DDX25, ZFR2, NME6, CATSPERG, NDC80,
FNTA, HERPUD2, PROSER3, GCNT3, SLC27A5, NAV3, ACBD7, TSPAN19, NPAT, ACTG1P9, STAR, RP11-52B19.10, RGS8, TRPV4, ZFP64, CLLU1, ARSK, RIMKLBP2, ANKMY1, PCDHA9, LAX1, KLK10, GPN2, TWIST1, RP11-526A4.1,
AP003068.18, IFT20, GALK2, NTRK3, AK7, SPAST, MMS22L, RP11-402K9.1, GNG3, RNF212, EEF1A1P4, APOBEC3G, DYNC2LI1, CEP295, SLC7A14, MDS2, ZNF566, ANKRD36BP2, CFAP74, SPATA21, SCUBE1, ACER3, CASP8, SDR42E1, POLN,
MAP3K15, AP1S3, ZNF439, SLC26A8, KB-1980E6.2, CTD-3105H18.18, USP33, GCM1, TEX101, KLF2P4, ABCC2, RP11-820K3.3, OTOA, CCL28, ETF1P2, SCML4, SDCCAG8, TDRD12, FUT3, GSDMA, TTPA, AC083899.1, UPP2, KRT18P59, SLC9A4,
EVPL, MPZL3, TENM1, SULT1C4, DISP1, CHIAP2, SPATA31C1, RP11-586D19.1, FAM9B, RAET1E, CD70, FAM90A24, RAET1K, CACNA1B, TMEM191C, KCNJ10, EED, CD101, GSG1, RP11-270M14.1, RP11-212P7.1, HMGB1P8, HSP90AA2P, CPB2, RP11-334E6.2,
KCNV2, TGFA, TP53AIP1, CNBD2, KCNC2, TONSL, C21orf58, RPL21P135, SLC6A11, PNPLA1, AC008686.1, RP11-1016B18.1, KRT15, PDILT, SLC51A, KRT8P11, USP9YP3, AGGF1P3, RP13-130D24.1, C16orf95, UGT1A10, GFRAL, RP3-499B10.3, SWSAP1, ARHGAP42P4,
CNTN1, OTOG, RP11-331G2.6, GAPDHP20, RPSAP69, EYS, PATE1, CKAP2P1, SHC1P2, TSSK1A, SLC25A38P1, RP11-98P2.1, PPP1R26P2, RP11-160H12.3, AC007551.2, MROH8, C4orf36, RPSAP5, PKMP5, RP11-294C11.8, DDX6P2, KRTAP5-5, RP11-15H7.2, RP11-28O3.1, SIGLEC21P,
AC009518.2, OR7D1P, RP11-72M10.8, OR14C36, OR11H6, TAF8, OPN1MW, DUX4L19, KRT76, CAMK1G, PPP6C, ZNF33CP, PSG6, RPS11P6, TNRC18P3, FRMPD2B, SPC25, MZB1, UBASH3A, EMC4, SIPA1L3, ZNF260, CFAP46, ZCWPW2, CIROZ,
IKBKE, SLC16A2, DEF6, EFCAB11, TULP2, RNASE10, ZNF826P, MRE11, PSMD12, ZNF83, ZNF556, USPL1, REXO1L1P, ZNF687, DUSP19, MRI1, MFSD2B, RPAP2, SLIRP, ASF1B, PRELID3A, FCGR3B, ZBTB40, MS4A4E, IL1R2,
ACAP2, CRYBB2P1, STAP2, ZNF320, SLC38A11, AMDHD1, MUC20P1, NOS2P3, SLC19A3, MAP1LC3C, MUC13, USP54, ADARB1, CTRL, COLEC12, VRK2, MAGIX, ABC7-42404400C24.1, SMOX, COQ7, P2RX3, MANSC1, MPPED1, CXCL16, DLGAP1
